Organism: Homo sapiens
Source: DGIdb

Targets (4):
- FGFR2 (fibroblast growth factor receptor 2): agonist; ChEMBL, TTD, TdgClinicalTrial
- FGFR3 (fibroblast growth factor receptor 3): TdgClinicalTrial
- FGFR4 (fibroblast growth factor receptor 4): TdgClinicalTrial
- FGFR1 (fibroblast growth factor receptor 1): TdgClinicalTrial

Compound: TRAFERMIN
